Organism: Homo sapiens
Source: miEAA, GO Annotations indirect mature

microRNAs (24):
- hsa-miR-1248
- hsa-miR-1287-3p
- hsa-miR-129-5p
- hsa-miR-130b-5p
- hsa-miR-204-5p
- hsa-miR-211-5p
- hsa-miR-216a-5p
- hsa-miR-216b-5p
- hsa-miR-3129-3p
- hsa-miR-4282
- hsa-miR-4446-5p
- hsa-miR-4753-3p
- hsa-miR-4755-5p
- hsa-miR-4778-3p
- hsa-miR-5006-3p
- hsa-miR-5088-3p
- hsa-miR-510-3p
- hsa-miR-513a-5p
- hsa-miR-5583-5p
- hsa-miR-5584-3p
- hsa-miR-623
- hsa-miR-627-3p
- hsa-miR-6832-3p
- hsa-miR-6875-3p

microRNA set: xenobiotic glucuronidation (GO:0052697)
